Phenotype: abnormal intervertebral disk annulus fibrosus morphology
Species: Mus musculus
Database: Mouse Genome Informatics, Mammalian Phenotype annotations of single-gene genotypes
Description: any structural anomaly of the sturdy tire-like structure consisting of water and sturdy elastic collagen fibers that encases the gel-like center of the disk
Identifier: MP:0021135
Synonyms: abnormal annulus fibrosus disci intervertebralis morphology; abnormal annulus fibrosus of intervertebral disc morphology; abnormal annulus fibrosus of intervertebral disk morphology; abnormal intervertebral disc annulus fibrosus morphology; abnormal intervertebral disk anulus fibrosus morphology; abnormal intervertebral disk fibrous ring morphology
Parent terms: is a abnormal intervertebral disk morphology

Genes whose perturbation gives this phenotype (1):
- Fgfr3 (fibroblast growth factor receptor 3): Fgfr3<tm3.1Llm>/Fgfr3<+> PMID:37345656
